Organism: Mus musculus
Source: miEAA, miRPathDB GO Biological process mature

microRNAs (2):
mmu-miR-3074-1-3p, mmu-miR-875-5p

microRNA set: luteinizing hormone secretion
